hypogammaglobulinemia
Homo sapiens, Harmonizome dataset GeneRIF Biological Term Annotations

Set type: biological term
Association: gene-biological term associations from literature-supported statements describing functions of genes
Measurement: association by literature curation

Genes (8):
TNFRSF13B, TGFBR1, IL10, XIAP, LRBA, MOGS, CD19, TGFBR2
